skin benign neoplasm
Danio rerio, Alliance of Genome Resources disease annotations

A benign proliferation in the skin.

Identifier: DOID:3165
Synonyms: benign neoplasm of skin; benign tumor of skin
Parent terms: is a integumentary system benign neoplasm; is a Skin Neoplasms
Child terms with annotated genes: eyelid benign neoplasm (1); skin hemangioma (1); hair follicle neoplasm (4); sebaceous gland neoplasm (4); seborrheic keratosis (5); Benign Skin Neoplasms, Epithelial (38)
Evidence codes: IEA electronic annotation

Associated genes (2):
- hrasa (HRas proto-oncogene, GTPase a): implicated via orthology, IEA based on HRAS (Hsa)
- hrasb (HRas proto-oncogene, GTPase b): implicated via orthology, IEA based on HRAS (Hsa)

Further genes annotated to more specific terms (51):
- anxa1a (annexin A1a)
- anxa1b (annexin A1b)
- anxa1c (annexin A1c)
- anxa1d (annexin A1d)
- ccl20a.3 (C-C motif chemokine ligand 20a, duplicate 3)
- ccl20a.4 (C-C motif chemokine ligand 20a, duplicate 4)
- ccl20b (C-C motif chemokine ligand 20b)
- ccl20l (C-C motif chemokine ligand 20-like)
- cd28 (CD28 molecule)
- cdkn1a (cyclin dependent kinase inhibitor 1A)
- cib1 (calcium and integrin binding 1 (calmyrin))
- ctnnb1 (catenin beta 1)
- ctnnb2 (catenin, beta 2)
- cxcr4a (C-X-C motif chemokine receptor 4a)
- cxcr4b (C-X-C motif chemokine receptor 4b)
- fhit (fragile histidine triad diadenosine triphosphatase)
- foxp3a (forkhead box P3a)
- foxp3b (forkhead box P3b)
- ifnphi2 (interferon phi 2)
- ifnphi3 (interferon phi 3)
- il10 (interleukin 10)
- il12ba (interleukin 12Ba)
- il12bb (interleukin 12B, b)
- il21 (interleukin 21)
- il4 (interleukin 4)
- il6 (interleukin 6 (interferon, beta 2))
- mlh1 (mutL homolog 1, colon cancer, nonpolyposis type 2 (E. coli))
- msh2 (mutS homolog 2 (E. coli))
- myd88 (MYD88 innate immune signal transduction adaptor)
- naga (N-acetylgalactosaminidase, alpha)
- pik3ca (phosphatidylinositol-4,5-bisphosphate 3-kinase, catalytic subunit alpha)
- ptpn11a (protein tyrosine phosphatase non-receptor type 11a)
- ptpn11b (protein tyrosine phosphatase non-receptor type 11b)
- ptpn6 (protein tyrosine phosphatase non-receptor type 6)
- rhoh (ras homolog family member H)
- serpinf1 (serpin peptidase inhibitor, clade F (alpha-2 antiplasmin, pigment epithelium derived factor), member 1)
- tgfb1a (transforming growth factor, beta 1a)
- tgfb1b (transforming growth factor, beta 1b)
- tlr2 (toll-like receptor 2)
- tlr3 (toll-like receptor 3)
- tlr4ba (toll-like receptor 4b, duplicate a)
- tlr7 (toll-like receptor 7)
- tlr8a (toll-like receptor 8a)
- tlr8b (toll-like receptor 8b)
- tlr9 (toll-like receptor 9)
- tmc6b (transmembrane channel-like 6b)
- tmc8 (transmembrane channel-like 8)
- tnfa (tumor necrosis factor a (TNF superfamily, member 2))
- tnfb (tumor necrosis factor b (TNF superfamily, member 2))
- tnfrsf18 (tumor necrosis factor receptor superfamily, member 18)
- wnt10a (wingless-type MMTV integration site family, member 10a)
